Organism: Xenopus laevis
Source: Alliance of Genome Resources disease annotations
Evidence codes: IEA electronic annotation

Associated genes (1):
- ctsd.S (cathepsin D S homeolog): implicated via orthology, IEA based on CTSD (Hsa)

Disease: neuronal ceroid lipofuscinosis 10
A neuronal ceroid lipofuscinosis that has material basis in homozygous or compound heterozygous mutation in the CTSD gene on chromosome 11p15.
Identifier: DOID:0110725
Synonyms: cathepsin D deficiency; Ceroid Lipofuscinosis, Neuronal, Cathepsin D-Deficient; CLN10; congenital neuronal ceroid lipofuscinosis; CTSD-RELATED DISORDER; neuronal ceroid lipofuscinosis due to cathepsin D deficiency
Parent terms: is a autosomal recessive disease; is a neuronal ceroid lipofuscinosis
